Set: hoxc13
Organism: Homo sapiens
Source: Harmonizome dataset GeneRIF Biological Term Annotations
Set type: biological term
Association: gene-biological term associations from literature-supported statements describing functions of genes
Measurement: association by literature curation
homeobox C13. This gene belongs to the homeobox family of genes. The homeobox genes encode a highly conserved family of transcription factors that play an important role in morphogenesis in all multicellular organisms. Mammals possess four similar homeobox gene clusters, HOXA, HOXB, HOXC and HOXD, which are located on different chromosomes and consist of 9 to 11 genes arranged in tandem. This gene is one of several homeobox HOXC genes located in a cluster on chromosome 12. The product of this gene may play a role in the development of hair, nail, and filiform papilla. [provided by RefSeq, Jul 2008] (NCBI Entrez Gene Database, 3229)

Genes (6):
- BMI1 (BMI1 proto-oncogene, polycomb ring finger)
- CDKN2A (cyclin dependent kinase inhibitor 2A)
- DSG4 (desmoglein 4)
- HOXA9 (homeobox A9)
- HOXC13 (homeobox C13)
- KRT35 (keratin 35)
